Organism: Homo sapiens
Source: ChEA3, Enrichr query co-occurrence library
Content: the 300 genes that most often appear with the factor in gene lists submitted for enrichment analysis

Co-occurring genes (299):
NCOA3, SRCAP, HHAT, CHD6, PXDN, LRIG1, HOOK2, BHLHE40, MELTF, FEM1C, EGR1, CTDSP2, BAZ2A, AURKB, ZFHX3, POLR1B, PLAGL2, CHD7, LCOR, PDPK1, KDM6B, BTG2, ITM2C, TRAF3, ARID1A,
DDIT4, FOSL2, TNRC6B, IRS2, NPPC, AGO2, HOOK1, CELSR1, EP300, DDR2, KMT2A, PKN1, ZFP36L2, SH3PXD2A, IGF1R, TXNIP, ACVR2B, MAP3K1, CHEK2, DNMT3A, SP1, NFAT5, KHSRP, DUSP12, NCOR2,
FLNB, MIDN, BPTF, B3GNT2, FZD9, POLR1G, PIK3R1, ARID2, MLF2, CDKN1A, ZFP36, ANKRD52, TET3, KMT2B, GDF15, PPP1R15B, WEE1, PTCH1, PGAP3, BRIP1, KLF6, SMAD7, BCL9, JUN, GATAD2B,
AGO1, ZFP36L1, PCDHB16, ZCCHC14, GADD45B, NFIC, KLF7, SOX4, SPEN, ETS2, SLC2A1, RAPGEF1, CCN1, DUSP16, CHD9, DLEC1, KAT6B, BCL6, MLXIP, DHX8, DPYSL2, KLF9, CCND1, GSE1, QSER1,
ZBTB10, TRIB1, VEGFA, CBX2, FOS, LAMC1, NFIB, BCL9L, EIF4EBP2, MSI2, JARID2, POU2F1, HECA, ADNP, TEAD1, ZBTB34, ARID5B, TNS1, HELZ, PPARGC1B, SLC7A1, CCND2, RREB1, RNF44, CCNT2,
BACH2, CDC25A, SOCS2, RUNX1, THBS1, FOXO3, FOXO1, BTG1, ZMIZ1, MSH6, RERE, DUSP6, FANCA, NOTCH1, SLC38A2, TTYH3, ETS1, MED13, SOCS3, DST, EPRS1, VEZF1, CBL, NRIP1, CEMIP2,
EFNA2, FZD7, ELOVL6, IRF2BP2, TSC22D1, PRRC2B, CDK6, C1D, BCL7A, PER2, YOD1, DOT1L, NFKBIA, SMIM29, MEF2D, AFF4, FADS1, RHOB, PRNP, MED13L, HIPK2, PHF12, IRS1, LRRC8D, SGK1,
PATZ1, SKIL, MSL2, CCDC88C, ACVR1B, CCNJ, SULF2, TNRC18, NUP210, NUFIP2, ZKSCAN1, ARID3A, PIGU, MARCKSL1, RCC2, UBN2, TNRC6A, LPP, LIFR, AHNAK, ABCA1, CLIC4, CAMK2N1, LRP6, SLC6A6,
KAT6A, FASN, CDK13, MIER3, MYC, PLPPR3, SLC38A1, NOTCH2, PHACTR4, TRRAP, SIRT1, ERBB3, ZNRF3, HIC2, MRTFA, MECP2, TRIB2, INO80D, JAG1, PRKCSH, RPRD2, NFIA, JADE2, ARID1B, RARA,
SPRED2, SMAD3, MYLIP, MTF2, LARP1, ERRFI1, HIVEP1, KLHL24, MAT2A, SEMA6A, ARHGEF12, PTP4A3, HNRNPU, CRY2, MXD1, BCOR, MNT, ENC1, DDX17, SERPINB8, ATF3, MTHFD2, DIP2B, POLR2D, ENAH,
BCL2L11, ZBTB16, IL6ST, GATD3, LONP1, NDST1, TGFBR3, NRP1, TNRC6C, NAP1L1, SPRY2, DAPK1, PIK3C2B, CELF1, ZC3H4, ANK1, SLC7A5, CADM1, DYRK2, KLF10, TGIF1, EPC1, WNK1, POGZ, PDIK1L,
KLF13, MRPS12, SETD1A, FKBP5, PRRC2A, PPRC1, N4BP2, TET2, CITED2, HOMER2, E2F3, MRTFB, BRPF3, MGAT5, SMG7, ABL2, HIPK1, SNRK, POLR2A, TRIO, ARL4C, CXCR4, DYNLL2, MTUS1

Transcription factor: ZBTB39 (zinc finger and BTB domain containing 39)
